Cell type: Basal cells, Gland
Species: Mus musculus
Database: singleCellBase
Subtypes: Lumino-basal cells
Papers: Differentiation dynamics of mammary epithelial cells revealed by single-cell RNA sequencing | Single-Cell Transcriptomes Distinguish Stem Cell State Changes and Lineage Specification Programs in Early Mammary Gland Development | Single-cell transcriptomics of 20 Mouse organs creates a Tabula Muris | Single-cell RNA-sequencing analysis of estrogenand endocrine-disrupting chemical-induced reorganization of Mouse mammary gland | Integrated Single-Cell Transcriptomics and Chromatin Accessibility Analysis Reveals Regulators of Mammary Epithelial Cell Identity
Tissue: Gland

Markers, PMID 29225342 (5):
Acta2, Etv5, Krt14, Krt4, Pdpn

Markers, PMID 30089273 (2):
- Itgb1 (integrin beta 1 (fibronectin receptor beta))
- Krt14 (keratin 14)

Markers, PMID 30089273 (2):
- Itga6 (integrin alpha 6)
- Epcam (epithelial cell adhesion molecule)

Markers, PMID 30089273 (1):
- Ehf (ets homologous factor)

Markers, PMID 30283141 (4):
- Itga6 (integrin alpha 6)
- Krt14 (keratin 14)
- Krt17 (keratin 17)
- Krt5 (keratin 5)

Markers, PMID 31701034 (6):
- Acta2 (actin alpha 2, smooth muscle, aorta)
- Krt14 (keratin 14)
- Krt5 (keratin 5)
- Myl9 (myosin, light polypeptide 9, regulatory)
- Mylk (myosin, light polypeptide kinase)
- Tagln (transgelin)

Markers, PMID 33086071 (1):
- Krt14 (keratin 14)

Markers, PMID 33120014 (3):
- Krt14 (keratin 14)
- Krt5 (keratin 5)
- Snai2 (snail family zinc finger 2)

Markers, PMID 33120014 (3):
Cd14 Krt14 Krt8

Markers, PMID 33382976 (4):
Acta2 Cre Krt14 Krt5
